GO term: pyrimidine nucleotide-sugar transmembrane transport
Species: Canis lupus familiaris
Database: Gene Ontology annotations
Description: The process in which a pyrimidine nucleotide-sugar is transported across a membrane. Pyrimidine nucleotide-sugars are pyrimidine nucleotides in glycosidic linkage with a monosaccharide or monosaccharide derivative.
Identifier: GO:0090481
Synonyms: pyrimidine nucleotide-sugar membrane transport
Parent terms: is a nucleotide-sugar transmembrane transport
Child terms with annotated genes: CMP-N-acetylneuraminate transmembrane transport (1); UDP-glucose transmembrane transport (3); UDP-glucuronate transmembrane transport (2); UDP-N-acetylgalactosamine transmembrane transport (2); UDP-xylose transmembrane transport (1); UDP-galactose transmembrane transport (3); UDP-N-acetylglucosamine transmembrane transport (6)
Aspect: biological process
Evidence codes: IEA electronic annotation

Genes annotated directly: involved in, IEA (6):
SLC35A1 SLC35A2 SLC35A3 SLC35A4 SLC35A5 SLC35D1

Further genes annotated to more specific terms (7):
- SLC35B1 (solute carrier family 35 member B1)
- SLC35B4 (solute carrier family 35 member B4)
- SLC35D2 (solute carrier family 35 member D2)
- SLC35D4 (solute carrier family 35 member D4)
- SLC35G6 (solute carrier family 35 member G6)
- SLC35D3 (solute carrier family 35 member D3)
- SLC35H1 (solute carrier family 35 member H1)
